PRTN3 (Homo sapiens): relations recorded in curated interaction databases

PRTN3 interacts with A2M (IntAct) [PMID 17174955]; AAR2 (BioGRID) [PMID 33961781]; ACE2 (IntAct) [PMID 33748632]; ACSF2 (BioGRID) [PMID 33961781]; ACTB (IntAct) [PMID 17174955]; ADAM10 (BioGRID) [PMID 33961781]; ADAMTS7 (BioGRID) [PMID 33961781]; ADGRG6 (BioGRID) [PMID 33961781]; AGPAT1 (BioGRID) [PMID 33961781]; ALPP (IntAct) [PMID 17174955]; ANKRD40 (BioGRID) [PMID 33961781]; APOD (IntAct) [PMID 17174955]; ARL8B (IntAct) [PMID 17174955]; ASAH1 (IntAct) [PMID 17174955]; ATP5F1A (IntAct) [PMID 17174955]; ATP5F1B (IntAct) [PMID 17174955]; ATP6V0D1 (IntAct) [PMID 17174955]; ATP6V1A (IntAct) [PMID 17174955]; ATP6V1B2 (IntAct) [PMID 17174955]; AZU1 (IntAct) [PMID 17174955]; BIRC2 (BioGRID) [PMID 33961781]; BIRC6 (BioGRID) [PMID 33961781]; C1orf174 (BioGRID) [PMID 33961781]; CAMP (HPRD) [PMID 11389039]; CAPN6 (IntAct) [PMID 17174955].
PRTN3 interacts with CCDC47 (BioGRID) [PMID 33961781]; CCR1 (BioGRID) [PMID 33961781]; CFP (IntAct) [PMID 24355864]; CKMT1A (IntAct) [PMID 17174955]; CKMT1B (IntAct) [PMID 17174955]; CPD (BioGRID) [PMID 33961781]; CTBP1 (BioGRID) [PMID 33961781]; CTSG (IntAct) [PMID 17174955]; CYP11A1 (IntAct) [PMID 17174955]; CYP19A1 (IntAct) [PMID 17174955]; CYP3A43 (BioGRID) [PMID 33961781]; DCK (BioGRID) [PMID 33961781]; DDOST (IntAct) [PMID 17174955]; DHPS (BioGRID) [PMID 33961781]; DLST (IntAct) [PMID 17174955]; DNAJA3 (BioGRID) [PMID 33961781]; EGFL8 (BioGRID) [PMID 33961781]; EGLN3 (BioGRID) [PMID 33961781]; ELN (BioGRID/HPRD) [PMID 11867344]; ELOA2 (BioGRID) [PMID 33961781]; ERP44 (BioGRID) [PMID 33961781]; ESR2 (BioGRID) [PMID 29509190]; F2R (HPRD) [PMID 10978167]; F2RL1 (HPRD) [PMID 10978167]; FBXO21 (BioGRID) [PMID 33961781].
PRTN3 interacts with FGFR3 (BioGRID) [PMID 33961781]; FGFR4 (BioGRID) [PMID 33961781]; FRAS1 (BioGRID) [PMID 33961781]; FUT11 (BioGRID) [PMID 33961781]; GAPDH (IntAct) [PMID 17174955]; GBA1 (IntAct) [PMID 17174955]; GLB1 (IntAct) [PMID 17174955]; GNG8 (BioGRID) [PMID 33961781]; GOLIM4 (BioGRID) [PMID 33961781]; GUSB (IntAct) [PMID 17174955]; HDHD5 (BioGRID) [PMID 33961781]; HLA-C (BioGRID) [PMID 33961781]; HLA-F (BioGRID) [PMID 33961781]; HSPA5 (IntAct/BioGRID) [PMID 17174955, 33961781]; HSPD1 (IntAct) [PMID 17174955]; IL1B (HPRD) [PMID 10339575]; IL32 (IntAct/DIP/HPRD) [PMID 16488976]; ISX (BioGRID) [PMID 33961781]; ITGA2 (BioGRID) [PMID 33961781]; ITGAM (BioGRID) [PMID 12960243]; ITGB2 (HPRD) [PMID 12960243]; ITGB5 (BioGRID) [PMID 33961781]; KLHL22 (BioGRID) [PMID 33961781]; KLK10 (BioGRID) [PMID 33961781]; KLK3 (BioGRID) [PMID 33961781].
PRTN3 interacts with KPNA4 (IntAct) [PMID 22810585]; LRRC17 (BioGRID) [PMID 33961781]; LTF (BioGRID) [PMID 24981860]; LYPLAL1 (BioGRID) [PMID 33961781]; MANBA (BioGRID) [PMID 33961781]; MAOA (IntAct) [PMID 17174955]; MIA3 (BioGRID) [PMID 33961781]; MPO (IntAct/BioGRID) [PMID 17174955, 24981860]; NFXL1 (BioGRID) [PMID 33961781]; NGLY1 (BioGRID) [PMID 33961781]; NLGN2 (BioGRID) [PMID 33961781]; OBSL1 (BioGRID) [PMID 31343991]; PHF21B (IntAct/BioGRID) [PMID 24981860]; POTEE (BioGRID) [PMID 33961781]; PRSS8 (BioGRID) [PMID 33961781]; PUM1 (BioGRID) [PMID 33961781]; QRICH1 (BioGRID) [PMID 33961781]; RAB3GAP1 (BioGRID) [PMID 33961781]; RELA (HPRD) [PMID 12444202]; RHBDD1 (BioGRID) [PMID 33961781]; RNF40 (BioGRID) [PMID 24981860]; SCARB2 (IntAct) [PMID 17174955]; SEC11A (BioGRID) [PMID 33961781]; SERPINA1 (BioGRID/HPRD) [PMID 12114510]; SERPINB1 (BioGRID/HPRD) [PMID 7654387, 12114510, 33961781].
PRTN3 interacts with SERPINB13 (HPRD) [PMID 10512713]; SIL1 (BioGRID) [PMID 33961781]; SLC25A5 (IntAct) [PMID 17174955]; SLC25A6 (IntAct) [PMID 17174955]; SMAD3 (IntAct/BioGRID/HPRD) [PMID 15527767]; SMIM8 (BioGRID) [PMID 33961781]; SPCS1 (BioGRID) [PMID 33961781]; SPCS2 (BioGRID) [PMID 33961781]; SPIN4 (BioGRID) [PMID 33961781]; STAT3 (BioGRID) [PMID 33961781]; STK11 (BioGRID) [PMID 33961781]; STS (IntAct) [PMID 17174955]; TMEM59 (BioGRID) [PMID 33961781]; TMEM69 (BioGRID) [PMID 33961781]; TNF (HPRD) [PMID 10339575]; TPP1 (IntAct) [PMID 17174955]; TUBA1A (BioGRID) [PMID 33961781]; TUBA1C (BioGRID) [PMID 33961781]; TUBA4A (BioGRID) [PMID 33961781]; TUBB (BioGRID) [PMID 33961781]; TUBB4A (BioGRID) [PMID 33961781]; TUBB8 (BioGRID) [PMID 33961781]; USO1 (BioGRID) [PMID 33961781]; VDAC1 (IntAct) [PMID 17174955]; XIAP (BioGRID) [PMID 33961781].